Organism: Rattus norvegicus
Source: miEAA, GO Annotations indirect mature

microRNAs (11):
rno-miR-34a-5p rno-miR-378a-5p rno-miR-200a-3p rno-miR-378a-3p rno-miR-143-3p rno-miR-138-5p rno-miR-140-5p rno-miR-145-5p rno-miR-93-5p rno-miR-181a-5p rno-miR-9a-5p

microRNA set: negative regulation of oxidative stress-induced intrinsic apoptotic signaling pathway (GO:1902176)
